Organism: Mus musculus
Source: miEAA, miRWalk GO mature

microRNAs (9):
- mmu-mir-100
- mmu-miR-124-3p
- mmu-miR-149-5p
- mmu-miR-155-5p
- mmu-miR-15a-5p
- mmu-miR-181a-5p
- mmu-miR-30e-5p
- mmu-miR-340-5p
- mmu-miR-362-5p

microRNA set: GO0031529 ruffle organization
